# TPST2

Organism: Homo sapiens
Source: miEAA, miRTarBase mature

microRNAs (28):
hsa-miR-1226-5p, hsa-miR-124-3p, hsa-miR-148a-5p, hsa-miR-1914-3p, hsa-miR-302a-5p, hsa-miR-3184-5p, hsa-miR-423-5p, hsa-miR-4438, hsa-miR-484, hsa-miR-5089-5p, hsa-miR-5194, hsa-miR-526b-5p, hsa-miR-5584-3p, hsa-miR-593-3p, hsa-miR-615-3p, hsa-miR-619-5p, hsa-miR-6504-3p, hsa-miR-6506-5p, hsa-miR-6734-5p, hsa-miR-6738-5p, hsa-miR-6783-5p, hsa-miR-6807-5p, hsa-miR-6818-3p, hsa-miR-6834-5p, hsa-miR-6895-3p,
hsa-miR-7151-3p, hsa-miR-941, hsa-miR-98-5p
